# DRGX

Organism: Homo sapiens
Source: Harmonizome dataset JASPAR Predicted Human Transcription Factor Targets 2025
Set type: transcription factor
Association: target gene-transcription factor associations predicted using known transcription factor binding site motifs
Measurement: association by computational motif search

Genes (2500):
AKAP17A, H4C15, H3C7, CST8, MSR1, OPN1MW3, PRR23D2, OR8H2, SLC38A1, ZRANB1, GYPE, DLC1, ITGA10, PP2D1, TAAR8, TUSC3, CD163, CD200R1, GPR21, HTR3E, YY2, OR4K17, EVI5, FCRLB, BUB1B-PAK6,
SLC5A12, OR4C6, POSTN, SLC13A1, OR9K2, OR8H3, MMP12, PCDHB14, CREB5, OMD, PCDHGA9, ABCA10, OR6C6, OR8G1, CLRN3, PFDN4, TMEM212, API5, ZFAND2B, GMNC, OR2L5, MEF2C, OR8U1, TSPAN19, LRRIQ1,
FABP9, DUSP28, PTPRQ, KLB, FABP2, OR5T3, LURAP1L, PSMA7, CTR9, OR5D16, TRIM49D2, OR2G6, OR52N4, PRPSAP2, ARTN, CCDC172, ZNF620, RGS18, ZNF619, ASMT, SNX2, TMPRSS11B, CFI, IBSP, NLRP4,
SPMIP7, LRRC37A3, UBE2E3, DOT1L, COPS2, ETFRF1, PDK4, UBA3, SLC25A46, DDI2, MRPL48, TRIP4, PCLAF, ZNF117, ERV3-1, OR4K14, PDE8B, KIF2B, RBM33-DT, IGSF5, EIF4EBP2, ADH7, RGS1, IFNE, TAX1BP1,
KIAA0408, OR5L2, ASB14, SMARCAD1, SLCO1B3, OR4L1, ASB4, RNASE9, DNM3, OR7C2, CLDN12, GPHRA, OR8J3, GPRC6A, OR2M3, IQCJ, PLN, SPTA1, OR4K2, CYLC2, DCAF8L2, OR4S2, ZC3HAV1, AFF1, HEPACAM2,
GNAO1, CRB1, OR6C3, EPYC, WFDC11, PCDHA6, KLRC2, DEFB112, OR2L2, PRR27, CSN1S1, FASLG, OR5AL1, VWA2, PTHLH, OR5D18, TMEM209, RNLS, TMED7-TICAM2, HEPH, IL5, SUCNR1, DYDC2, AICDA, PCDHA3,
SPATA7, TRIM48, TMEM17, OR4Q3, FUT5, TM4SF20, H2BC4, PCYOX1, MARCHF2, ODAM, AGFG2, KLRF1, TENT2, AKR1C1, OR2A25, GPR141, DNAI7, FGF12, ASB11, FAABTP, TRAFD1, ENTHD1, GOLGA8N, SPRYD4, ETNK1,
OR10K1, RFPL4AL1, RFPL4A, PMF1-BGLAP, NIPSNAP3A, LIPI, OR52A1, CYP7A1, OR4N2, NDEL1, CPA5, FNDC7, HECA, TRIM64, PITRM1, TAS2R10, CUBN, KLHL41, OR10AG1, OR2L13, FYCO1, GSTA5, SULT1E1, GFRA1, CAPN7,
SCYL2, MIPEP, SPATA9, LRRC69, LRRC70, TSPAN6, OR13G1, PGC, RRH, GLMN, SLCO1B1, OR4K5, COL14A1, IGSF6, OR2L3, GLRX2, FUNDC2, ADAM20, XPOT, DSCAM, PMEL, IMMP1L, PM20D2, TMPRSS11F, ICE1,
TECTB, PLCL2, WDR41, SCN3A, TMEM156, PM20D1, CRYGS, HTR3B, OR5M3, STRIT1, COBLL1, SOSTDC1, PSKH2, S1PR1, IL9, TFEC, NOX3, DCBLD1, CSNK2A2IP, GALNTL6, LHX8, COL28A1, CDC42SE2, CXCL8, RXFP2,
PCDHB12, MLPH, MALRD1, CMC2, OR10G8, OR4Q2, SPDYE8, OR5K3, ROS1, PCDHA11, SCHIP1, ZNF784, SPATA6L, MYRFL, OR1L4, PCDHGA10, SLC18A1, CCDC7, KRTAP21-2, OR2T12, OR13A1, PIK3C2G, OR10G4, DEFB105A, DYNC2H1,
CEPT1, TMPRSS11A, SNX24, ABCA9, CYLC1, DMAC1, FIBIN, RAP1B, DTNA, NECTIN3, RBM14-RBM4, ZNF417, OR5AS1, DTD1, CTSV, SUPT20HL1, PXDNL, OR4C11, CTLA4, PRAMEF26, NYAP2, TLR1, TLR6, MRPS30, DACT1,
GYPB, MOCS2, TRAK2, SHOC2, DGKB, ARHGEF18, EPC1, SNCAIP, RIC8B, HSFY1, ZBTB33, CWC27, EBAG9, CCNB1IP1, OR5P3, PRDM9, TMEM39B, GNAT3, OR6F1, BPNT1, OR5T2, IDS, SCML4, TARP, SLC15A5,
ZMPSTE24, WDR76, MFAP1, RRAGB, CPNE2, TRAPPC3L, ELMOD1, ABCB1, CCDC152, GMNN, GABRA1, KRT24, DTHD1, OR10K2, HYAL4, SRI, ANKUB1, ZBBX, OCLN, CATSPERB, UBN2, PCDHA10, ZNF536, LRRN3, GJE1,
MSRB3, CR2, CNTNAP2, CD200R1L, CRYAB, VPS72, L3MBTL1, DLX1, IL15, TRPM8, GPA33, GRIA1, DUXB, GJA8, SLC9A4, NPVF, FMO4, DEFB130A, FAM240A, SSU72L6, ZNF681, CHGA, OR1Q1, DDX60L, DEFB119,
NME9, ACY1, PCDHGA7, HESX1, DEFB114, OR5I1, CENPF, GYS2, OR8I2, EYS, CCNG1, LEKR1, MYPN, SPRY1, PRKG2, ALG13, CEACAM21, ARHGEF26, CXXC4, MYH15, ZNF585A, TRPC1, GNL3, IL36RN, VLDLR,
NAPG, PSMC2, CTAGE8, LRRC19, UGT3A1, AGR3, HTR4, ANGPTL3, OR5AR1, OR10A3, KRTAP22-2, CSGALNACT2, RSPH4A, SELENOI, OR5T1, MANBAL, A1CF, SLC26A3, OR2M2, ABCB5, RNF125, PCDHGB7, CLCA4, BCAS4, CLEC2D,
DSPP, OR4P4, OR10A7, TNKS, CFHR3, PCDHB15, NUBP2, OOSP1, OSTN, IGSF23, SMIM30, EVI2B, EMB, TSLIG3B, COPS3, MAB21L2, GABRG1, OR8K1, SUCO, CENPW, DPYD, CORT, CABLES1, OR11H7, ALG10B,
OPN3, ZNF444, FAM240B, OR4M2B, AGXT, DLGAP5, EHHADH, COL5A2, TOX4, STX19, ATXN7L3B, OR4C45, OR52J3, FKTN, ASB15, SLC35F4, XIRP2, EBLN2, OR2T10, OR8H1, OR51F1, CD83, ADAM28, SPINT4, FAM110A,
PPARG, OR4N5, OR8D1, CCR2, OR6C68, MGAT4C, OR56B2, ELP4, KLHL15, PTPN22, POLR3B, CYSLTR1, DAPK1, APOH, PLGLB1, SLITRK6, TUBD1, ANKRD30B, LCOR, OR1A2, PPP1R9B, KLRK1, TMPRSS11E, ITFG1, LACTB2,
ANO5, RADX, H2AC11, CPA4, CCR8, CPAMD8, DEFB126, SLC16A7, OR2A14, IQCF1, SBDS, MANEA, DIRAS3, OR6C65, NXPE1, ANXA10, ZNF728, ZNF596, OR10Z1, CEP290, PTPRC, SOCS4, SPRR2E, YAP1, RTL8C,
SLCO1B3-SLCO1B7, SCPPPQ1, OR4F15, ARL14EP, CLVS2, PCDHA9, AASDHPPT, ZNF595, TEKT3, PCDHGA5, OR5D14, KRTAP19-8, ACBD7, ELMOD2, TSHR, CASP8, CARD18, AGTR2, LIX1, AP1AR, EIF2S3B, TRIM51, DPH2, NACA, GAR1,
TRIM24, SULT1C4, CSTF3, NLRP11, PRAMEF6, SPINK13, OR1L8, GPR52, SACK1B, SERTAD4, UTP20, LRIT3, ARHGEF33, VN1R5, PCNX4, CEP128, BMX, CARD8, KCTD4, B3GNT5, GLRA2, CTNNB1, CSTL1, FPR1, B3GLCT,
OPRPN, CPHXL, BRIP1, DNAJC12, EPB41L1, OR6C74, OR6C76, ZNG1B, ZPBP, GPC6, EFCAB5, SPIRE2, MORC1, FAM47B, PAFAH1B1, MSANTD3-TMEFF1, SPNS1, PNKD, OR5K4, BBS12, AMY2B, GLIPR1L1, VDAC3, YJU2B, SAMSN1,
OTP, PLCL1, PROSER2, OR56B4, ABCA6, TCEAL4, NUDT15, SPINK6, FFAR2, ZNF280A, VN1R1, COPS5, MSANTD3, IGIP, CDRT4, MROH9, RASGRP3, SLC22A9, SLC23A1, OAS1, COG3, PNLIP, TTC12, SNX31, TARS2,
NSUN7, ZNF486, SENP8, SCG2, ZNF90, RNF212B, SPTAN1, OR5J2, MARS2, ANTXR2, PSKH1, CLDN34, OR4C16, NTMT2, CACNG8, OR4F17, RIPOR1, C6orf89, OR6Y1, ZMAT4, FAM47E-STBD1, TMEM225B, HLA-DQB2, ZNF519, SALL4,
RASSF6, OR8S1, TBL1X, MTR, NKAPD1, GOLGA8T, GOLGA8H, GOLGA8J, MS4A1, OR5L1, NDUFA8, NBPF19, CDKL4, ITGAV, STARD3NL, OR14J1, NDNF, MPV17L, TRIM22, FRMPD4, VANGL2, GOLGA1, PEX7, CLEC17A, TRPA1,
INVS, MAGOHB, SUGCT, FAM204A, DCD, NFATC4, PCDHGA3, ERMN, DEFB110, AGBL5, GRWD1, HTN3, STRADB, RNASEL, NUDCD1, ZNF664, TMEM176B, COL4A6, COL4A5, TAS2R9, FKBP14, ACSS3, HLA-DMB, TRIM6-TRIM34, DEFB107B,
CERKL, HDAC1, OR1B1, BPIFC, MACC1, CDC73, ERMP1, HMSD, DMAP1, SNRPN, OR5H6, IDO2, GZMH, OPN5, AP5M1, TMEM126A, MYH1, MYH4, EIF4H, BRD3OS, TVP23C-CDRT4, SRD5A3, LGALS9C, INSL5, PAG1,
ANKRD44, SLC16A9, CD1E, DYRK1A, LRRTM3, RB1CC1, IL38, SLC2A2, KRTAP2-2, PSMB1, HFE, DCN, PAGE5, EED, PFKM, RBMXL2, OR9Q2, ZNF670, ZFP69, ZNF292, SAYSD1, THEMIS, RNF133, CMTR1, TM4SF4,
UGT1A5, FCGR1A, BCAP29, OR2J1, BAZ1A, MRPL58, TRIM51G, GSTA1, GSTA2, PAMR1, MC2R, LDHD, GRAMD2B, SPATA13, ILDR2, TDRD15, ATP6V0A1, ZNF677, MAEL, SLITRK1, THEM4, IFNG, CTIF, FBN2, GTPBP1,
ARHGAP11B, PDE7B, SLC35G1, FAM24A, CFHR4, CLEC3B, BEST3, MS4A3, PAPOLG, HRNR, H4C7, FCER1A, MGA, RRM2, SMR3A, KRT222, SPATA31E1, THADA, PALMD, MPZL3, ACSM4, FLG2, BCAS2, IL34, EI24,
CD101, SMTN, OTOL1, SGCG, FAM216A, MRO, MAGED2, SERF1A, SERF1B, GIMAP2, HECTD2, ADAD1, ASPN, FOLR2, OR4K1, BLK, GLYAT, TPBG, CD163L1, FGL1, TRIM13, TRPS1, KLRC1, CCDC116, FIGN,
ATP12A, SIN3A, CXCL11, DMXL1, CASP10, NPIPB11, PBRM1, OR2D3, POU2F1, TOR1AIP1, VSIG2, MRNIP, ASDURF, DEFB130B, TDRKH, CHURC1-FNTB, RTTN, KCTD6, NUDT19, CYTIP, ZCCHC8, OR6N1, STS, SEC23B, IL31RA,
MRPL9, DEPTOR, KIFAP3, SIDT1, DMRTB1, CTSS, RPTN, SMIM19, RIPPLY2, DCTN6, VWA8, MAT2B, TCEANC, ALAS2, APPL1, PUS3, AGPAT4, CEP41, RNASE3, RNASE2, SNTG1, TMC1, CRY2, ARSF, DRAM2,
PCDHB3, TIPARP, MEP1A, SLC22A10, OR4N4, PRRG4, OR4F6, PRKCH, ZCCHC13, UTS2, OR52E1, SLC48A1, USP43, TMPRSS3, OR2T8, GORAB, SLF1, OR4N4C, SORBS3, SLC25A38, ZIM3, PDHX, PRKDC, OXSM, ZNF789,
CCDC54, TYRO3, SEC11C, UFM1, ZNF212, FUT9, ZNF737, SLC38A11, PCDHGA12, CNDP2, TDO2, OR2B11, THSD1, SGK3, PBOV1, HNRNPA1L2, FETUB, OR6M1, OSBPL9, OR5K2, PDCD2L, ENAM, RBBP6, COL4A2, IL12RB2,
CCDC81, OR6C2, SLAMF7, SLC11A2, CTNNBL1, TNPO1, CFC1, GCG, PROC, VDAC2, ANO3, PKD2L2, TMLHE, MYH8, A4GNT, YPEL2, C3AR1, HAO1, PHF24, FLACC1, WASH8P, MAGEB17, PPP1R36, CXCL13, TCP11X2,
OR8B12, NBPF4, CHRFAM7A, SZT2, PPIP5K2, MED8, HIGD1B, ZNF518A, OR2B2, GIN1, TLR8, PCBP2, IGBP1, KRTAP19-4, ATP6V0A4, BPIFA1, KCNJ13, RERGL, MAVS, SETD1B, KRTAP4-4, SLC22A7, ITIH2, TAS2R13, TRPC6,
OR10C1, DDIAS, OR5M1, SLC25A31, OR4D1, POC5, VPS13A, IQCJ-SCHIP1, INPP4A, SERPINI2, OR4K13, UGT2B10, NOX1, TRDMT1, SMC4, MYL1, GLIS3, VPS26A, OR13C5, NME4, ANKEF1, LRRD1, MYH10, BICRAL, PHOX2B,
ZNF112, PDK2, GOLGA8B, OR2T33, WIF1, KDM2B, PCDHGA1, IL20RB, CMC4, FAM174B, TAF2, KMO, GEMIN2, KCTD3, TNMD, ZNF93, EYA4, PCDHGA11, SDC2, JCHAIN, CCDC38, TNIP3, GABRA2, MEF2B, DET1,
IL17RD, CRISP3, TNFSF15, YOD1, PPARD, RFK, BTN3A2, OR6C70, LDHB, MICAL1, ACOT1, PCDHA4, CCR6, OR51B2, SP140, UBLCP1, SLC9A9, SEMA3A, OR2L8, RFXANK, CCDC66, TRIM39, GBP2, CEP162, CD2AP,
SLC7A13, MTRES1, PLAAT2, BORCS8-MEF2B, CFH, FBXO16, CDADC1, HLA-A, HMBS, FANCG, PLEKHF2, TRAPPC8, EPGN, IL13, ATAD1, RNASE12, SLC7A9, PRAMEF11, CTAGE15, ZNF546, ZBTB35, KCNK2, PCED1B, MRPL47, SLC40A1,
CLK4, MGST1, DEFB113, TSACC, PIN4, LIMK1, SCAP, CHD7, MPZ, OR51L1, CA13, HAUS6, FANCD2, XKR9, LMO7, PPP1R10, NCF1, PCDHB4, OR4K15, ADAM32, OR52H1, UPK3B, LDHA, GJA9, FAR1,
OR11A1, TEK, ZNF687, ARL14EPL, HTR3A, IMPG2, ZNF608, GPR32, DPY19L4, HAO2, NBDY, MRE11, GARS1, F13B, TUBAL3, CFAP91, KDM1A, SPATA18, EPHA3, FGB, ABHD5, LPL, ZNF614, BAAT, PIBF1,
ZNF14, FAM153A, RUNX2, ST3GAL6, DNAL1, EDARADD, TIA1, FDXACB1, NTS, GASK1B, TEX46, GPR149, PLA1A, CUZD1, PCDHGA6, HSD17B3, TFAM, BNIP3L, WFDC13, ZNF766, NMS, RASSF8, ZNF43, NPM1, USP20,
CUL4B, MIER3, GTF2IRD2B, PLAUR, MECP2, CCDC18, TRIM60, RSPH14, GDF5, OTOR, AGAP4, RNF128, DDHD2, ANKFN1, NXNL2, LMNB1, CLPSL2, APOL3, LRRC31, ZFP30, KRTAP4-2, HFM1, FAM110B, CRIPT, RGPD1,
OR2J3, TMEM191B, TGIF2LX, PTX3, MAGEB16, PPP3R1, SUCLA2, GRXCR1, SPDYE18, CLDN10, IARS1, PYDC5, VEGFD, CDH19, CT83, FGG, NXF3, ANK2, OR2B3, OR6N2, TPD52L3, C8A, TRMU, SMR3B, S100Z,
RNF220, RFC3, OR51Q1, ATP6V0D2, ZNF821, SLCO1C1, AP3S2, NPL, CPSF4, RPL14, BRSK1, SELENOP, RTL9, PLPPR2, FERRY3, GALNTL5, NEIL1, LRRC17, SLCO1A2, PKIG, ARG2, RAD51B, AS3MT, OR51F2, HLA-E,
PLA2G1B, PRDX1, MMRN1, ZC2HC1B, SCIN, BFSP1, CRYGA, PLK4, MYCT1, OR5K1, CTHRC1, SPINK5, OR5B12, NELL2, KLRC3, SWT1, SACS, AKR1E2, CFTR, DSTN, ZMYM4, ZNF221, DNAAF4, CCDC200, OOSP4B,
LRTM3, OR2K2, MKRN2OS, EXOSC10, CDPF1, NUP155, FUZ, GLT6D1, RPP14, ZNF66, KCNH7, LYZL1, PIAS2, LPA, TPH2, PBDC1, PPP1R7, TSFM, MOGAT1, PPP2R3B, TMEM71, RPUSD3, SPRR1A, MITD1, OR2W3,
VAMP7, FABP4, HADHB, RUNDC3B, SERPINE3, SLC35G6, RPL11, MYH14, MRPL30, RDH8, COL3A1, RBL2, PRRC2A, ST6GALNAC5, FZR1, HTD2, PALS2, ZFHX4, FANCC, CHCHD2, SCO1, TAAR9, UNCX, OR9I1, LPAR4,
OR2AP1, CLPSL1, MFN1, GNG11, PCGF6, METTL2B, IFNAR1, MAPRE2, NKAPL, APOOL, ZNF124, SAMD9L, FOXC2, GRID2, CDC42EP3, SMU1, GLRB, ERCC1, POLR3F, RPL4, LYG2, ACAD10, WFDC10A, IQCB1, LUZP2,
REPIN1, SPINK14, GUCY2D, DUSP12, CASP1, KRT23, UGT1A3, LYRM7, GPR87, NEBL, MTFP1, TUT7, ETFBKMT, CMKLR2, FTCDNL1, FOXN3, LSM6, DBR1, POLN, APBB2, JAK2, GLRX5, PIH1D2, EFCAB3, ZNF708,
FBXO38, PRSS56, SLC24A4, GEMIN8, OR10G3, ZFP37, RAVER2, PLXNA4, OVCH2, CHD1L, HAUS3, CA1, HSD3B2, PCDHB6, CD40LG, HINT3, RBBP5, MTMR9, SYK, SEMA4B, SEPTIN14, RARS1, WDCP, ITPRID1, GOLGA8Q,
CASQ1, NAT9, CHMP6, FUT2, GFRAL, GFM2, CDCA7, NSA2, APBB1IP, ITM2B, ZBTB8A, SAP30BP, TSPAN33, CELA2B, IPO5, SLITRK5, SULT1C3, AGPAT5, OR2AE1, NEUROD6, DHRS2, TCEAL2, ZNF879, CPLX4, ADH6,
ERC2, OR5V1, RFTN2, ZNF235, OR5F1, UQCRHL, KCNJ2, CRISP2, MS4A4E, PDE6H, EDA, RALGPS2, ARID2, ING4, FBXW10, RECQL5, PCDHGC4, PYROXD1, TRIM49C, ZSCAN30, RPS8, SELENOK, H3-3A, GARIN4, SPATA31F1,
DORIP1, TMEM165, SMPD2, OR4A47, ASXL3, HLA-B, SLC38A9, CHIC1, FANCL, PPIG, BROX, C8B, BMPER, RMDN2, DENND1C, ALMS1, MUC15, CDKN3, XRRA1, GABRR2, PCMT1, FATE1, EHF, ZNF2, GLYATL3,
NANS, GULP1, CLEC7A, PRKG1, PMEPA1, PLGLB2, PPFIBP1, FSTL5, NFAT5, MED23, UQCRH, GABRG2, TTC36, OR10G7, PPP1R12B, IL33, SERPINC1, POLM, POLR1B, DHRS9, NMUR2, CLCN5, MPG, FAM216B, DDX27,
GNAS, GIMD1, TPX2, ICOS, SEC24C, ELK4, COX15, FGFR4, BRINP2, OR13D1, TMEM63B, CYLD, CCZ1B, TBR1, CACNA1D, AMTN, SCARB1, PCDHGB3, TTC39C, DHDH, OR51A7, IL22RA2, CUTC, ATP11C, LCE1F,
ENPP3, TMPRSS11D, MBNL1, MS4A6E, NEO1, TAS2R39, CLTC, LIPK, PCDHA5, PTP4A1, S100G, KRTAP6-2, TMEM178A, HIVEP2, NPIPB6, ZNF705A, OR51M1, MCM3AP, ABCC10, RBL1, SPCS2, CLDN14, AK5, GPX8, SULT1B1,
MIX23, PRXL2A, SGF29, MINDY2, GALNT17, CFAP73, SSU72L5, OR5D3, CADPS2, TSPAN13, IFI35, ZNF674, BDNF, WASF2, PRPS1L1, GLIPR1L2, LRIF1, MGP, PI3, LRRK2, CAPZA2, P2RY12, HMHB1, OAZ3, SCFD1,
BTNL2, CTNNA3, MANSC1, TFAP2D, SCGB2A2, FER, OR10G9, WNT5B, ABRACL, DNAH11, CLCN3, HYDIN, DPPA4, TRIM43, B3GALT5, FMN2, NNT, ATG12, EPC2, WDTC1, CASP4, KITLG, IMMT, DEFB103B, PIGB,
CPED1, RTCA, PCDHB13, PRRG2, ENY2, MYOT, KRTAP15-1, OR10X1, SF3B5, OR9G9, HOXC12, ARID1B, MACROH2A1, GET1, NUDT4B, ALKAL2, GUCA1ANB-GUCA1A, KRTAP2-3, PTPMT1, MACROD2, SYT1, SKA3, IL26, SERPINB8, ERVV-1,
KLHL10, ALDH1B1, COX7A2L, ROCK2, SMIM18, HSD17B2, SSR3, PAGE2, ARL2BP, HOOK3, PRAMEF12, ZMIZ2, OR10R2, CXCR2, OR9A2, RPGRIP1L, PREX2, SUPT20H, NPAT, PCDHGB5, PCDHGB4, NEK4, KRTAP21-3, HTR2A, TM9SF4,
KPNA2, ZKSCAN1, NOP56, USP30, KIAA0825, ARGFX, PSMA4, TMPRSS15, CHP2, XPR1, MEST, SS18L2, ZNF396, JAM3, GALNT3, NEUROD1, MRGPRX3, ACADM, KRTAP13-4, G6PC2, KRTAP4-9, BSPRY, MPP2, LPGAT1, BMP4,
TAS2R16, TRIM42, TRDN, AOX1, DIMT1, PRODH, ZNF554, NDUFA9, SDCBP, OR2W1, MYOM2, FCRL5, SNX1, SNX7, DLAT, TUBB6, GJA10, NME5, ATG10, FDX1, TMEM244, PRODH2, UGT1A4, ZEB2, AIG1,
SEZ6, OR8A1, SLC26A2, ST13, LY86, IPO11, LRGUK, AKAP3, TAS2R7, ANGPT2, GDA, NT5C3A, DNASE2B, STXBP3, KRTAP23-1, RABEPK, ZNF770, OR6K3, OR6K6, RARS2, TMEM41A, ORC3, POP5, CNGA3, MRPS35,
MFSD1, SERPINA7, SHROOM3, OR2T6, BMP10, UFL1, TRPC7, STATH, BORCS7, CIAO2A, PPP4R3C, CCDC196, TMEM272, CENPVL1, H3C13, ZNF892, ITGA1, TRIML2, LEUTX, SFRP4, PELO, MARVELD2, RPL37, DGKH, GRPR,
PGBD2, PRL, GPR137B, OR2A42, COQ10B, GZMK, CEP164, LDB2, PHB1, GSDMB, INSL4, AZIN1, RMND1, PHF3, ZC3HC1, CDY1, SMAD5, CAV1, UGT3A2, SMNDC1, EXOSC2, CCDC28A, DNAJB6, PRCP, TMEM52B,
SRPRB, FGF7, RPL38, ZNF718, TCHHL1, OR2J2, CCDC141, MRPL50, DDX42, ADO, RHOF, CDY2A, ACR, PTPRM, APOBEC1, PLCB1, BPHL, SLC35A3, PELI2, TMPRSS4, FLAD1, COQ8B, OOSP4A, OR9H1, DCPH1,
OR52N5, WDR17, CLEC4A, CHCHD5, STIM1, AARD, WDR3, KRTAP19-3, SLC19A1, ADAMTS19, METTL21C, DCLRE1B, TCAF1, CRLS1, BTK, ENPEP, SEMA6D, PDE6C, BCL2L2-PABPN1, CD2, PLEKHG7, RPL36A, TMEM179, ZNF445, RANGRF,
ACYP1, COMMD5, GCNA, LOC101928965, SLC60A2, SRBD1, GSDMC, GCNT3, RAB33B, ZNF304, OR2T35, ZNF410, TMEM252, KRTAP3-1, IFT43, ANKDD1B, PDHA2, RFPL4B, LSM8, CKMT1A, CKMT1B, RPAIN, GNE, AGAP3, ARL13A,
MAPKAPK2, FBXO40, KIAA1210, MRPL19, DDX25, CCL15, OR52K1, TRIM58, SNURF, CPA2, SPO11, KLF5, NOX5, KIF7, CLRN1, VNN1, KLHL5, GPR15, PLXNC1, SLC14A2, RBMXL3, KRTAP19-5, OLR1, PHC1, IL13RA2,
DYTN, GBA3, BOLL, ACLY, TRIM23, DNAJC24, DNAJC21, ARHGEF9, PARL, ADGRF4, GLRX, CYP4Z1, NCAPG, ANKRD1, ST18, SMG8, SH3YL1, OR14A2, LOXL1, OR10T2, MYRIP, KAT2B, OR4E1, TMEM222, SNAI2,
KCNU1, GORASP2, LGALS3, MID1IP1, TTC8, MMP26, LBX1, SEC24A, STX7, PFDN2, OR4C15, INIP, OR1L1, ATF6, ALDH16A1, OR12D2, GIMAP4, UCN3, CACNA1C, DCDC1, DUSP11, IL5RA, IPCEF1, PCDHB8, NDST4,
SLMAP, MAGEA8, ACTG2, MAGEB10, LCE1C, NOTO, MBNL2, FSIP2, P2RY1, NSMCE1, MALSU1, MOSPD3, OR5H1, RAB43, POMC, PTPRU, IFIT5, ACMSD, DSG1, LRP12, TIPE3, CNOT2, CCDC126, PPM1E, GTF2E1,
COX8C, GPSM2, MYC, FRMD4A, TMPRSS2, RGMB, JADE3, OTUD3, TNNC1, YIPF4, RALGAPB, MEAK7, H2AC25, MINDY4B, SERTM2, NHERF4, ARHGAP11A-SCG5, CHMP7, CCDC175, SERPINB3, SPATA19, NYX, CFAP126, RAB27B, LRAT,
AEN, CSDC2, HOXA6, GPR65, PLAC1, INPP1, GLB1L3, ARL9, TAAR6, CHRNA9, CRISPLD1, SSB, DNPEP, CCDC179, LMOD3, PCDHGA4, KCTD20, AAR2, ZNF621, POU1F1, PRAMEF10, NOX4, STAMBPL1, DYNC2LI1, ABT1,
KLRB1, TNXB, CORO7-PAM16, MGME1, SMAD1, PNN, CNPY4, DNAJB13, KRTAP5-10, SEMG1, HVCN1, RPA4, PCDHGB2, DTWD2, PLA2G4A, TMEM150B, ZKSCAN3, TAF6, OR4D10, OR4D11, ECM2, ANKRD36, ALOX15B, EXOSC3, GLTPD2,
CHRM5, AKR1A1, DAZAP2, RCC1, C4BPB, GSTO1, LARP1B, OR5AC2, DNAJB1, ANXA1, LANCL1, OR4M1, HOXD11, AMPD2, CD37, ZNF483, ZNF484, IDNK, OSBPL10, KRTAP4-8, ZNF160, HACD3, NDUFB5, ANKRD49, SLC10A7,
CYP4A22, SPAG1, P4HTM, ADCYAP1, ZC4H2, RAD52, STK31, IFT80, MYO16, RASSF3, SLC43A3, OR51T1, MUC20, NPIPA5, SPDYE11, OR52B4, MROH2B, KNSTRN, LY6G6F, KRTAP4-11, SLC26A11, FAM221A, ARHGEF10, SEPSECS, UFC1,
MRPL54, KRT28, NCF2, OR2B6, SCOC, DIS3L, TSG101, THAP5, PPP1R9A, DEFB103A, TMEM144, PIGL, GMEB2, IFT22, SNX21, PYDC2, LCA5, VIM, ESM1, PIK3CG, KRTAP22-1, DTX4, DTX2, NUP205, ZFP2,
RGS21, PNPLA8, NPIPB7, SLC22A8, HADH, MRPS33, F8, VSIG1, MYL10, COMMD4, SPRR2A, DPP6, TNNC2, CXCL10, PLEKHA2, RIPK4, CRYBG1, SNU13, CYRIA, REXO5, TCIM, PLAAT1, GARIN1A, IHO1, H2AC7,
OR52P1, SPDYE12, NPIPB12, NICOL1, TMT1A, MBD3L2B, SSU72L2, SPMAP1, CT47C1, KRABD5, NGLY1, ENOX2, PKHD1L1, IFI44, LHFPL3, SERPINB13, RGSL1, PLRG1, HBE1, TBK1, ANXA3, SLC10A5, HEXIM2, KCNJ5, CPNE6,
LTBP4, TNFRSF19, OR51B5, WBP11, ZMYM6, HBG2, H1-7, OR14L1, NSRP1, PRKAR2A, PHACTR1, ERGIC2, PDE11A, ABI2, PPFIA4, MOB4, PGR, OSGEPL1, ZYG11B, FSHB, TTC14, SERPINA9, HTN1, KDM4D, ADNP2,
PRAMEF14, ARL4A, MT2A, COPS7A, ATP2C1, PLSCR2, LRRC41, POLDIP3, DUSP21, TIGIT, MRPL44, KPNA7, DEFB116, GPAM, BAG2, FZD6, FGF13, OR56B1, RHAG, PTBP2, PARP15, NOL11, KRTAP9-8, KRTAP9-4, GALNT6,
SLC25A27, CCDC82, OR56A5, STK35, UTP6, TSHZ1, QRSL1, ATOH1, C1D, STX8, CWC15, RTN4IP1, TRAF3IP2, TGFBR2, OR1L6, DTX3L, MATR3, MED7, OR10A6, IQCC, CRISP1, PKD1L3, SLC46A1, USP25, ARHGEF7,
GRHL2, GUK1, VPS45, IFIT2, FAM43B, ZIC1, CDK7, LECT2, GTF2E2, UBTFL1, CFAP52, DYNAP, RNF185, TAF15, CYP39A1, TSPAN1, RAB36, SRPK2, SLC2A5, AKNA, STX11, CNNM1, FKBP7, FAM13B, SELE,
SQOR, RFLNB, FYB1, TLCD4, ATP23, PRAMEF13, CFAP299, IFNAR2-IL10RB, SPICP3, UPK1B, OR1S1, TRIML1, IL18RAP, PLAC8L1, GRID2IP, MMAB, SLC38A3, SREK1, OR4D6, HNRNPA3, CHST12, RRM1, ZC3H12D, ITGB5, SAMD9,
PCDHA13, RMDN1, CNGB3, CAPZA1, OR2F1, RPS23, TRIM50, CLEC4G, MTIF2, ADAMDEC1, CNKSR2, RB1, KLHL7, SERPINB11, EFCAB9, SYNM, ZNF3, ALPK3, TFAP2B, FEZF1, MIA3, SPATS2L, ZNF676, ACSM5, FAM47C,
FZD9, LPAR6, PLOD1, ARMCX5, UBB, VCAM1, OR5AK2, APOL6, EIF3CL, GPRC5C, GNB2, KRTAP9-3, GPR171, DCAF15, NLRP5, MAP4K4, EFR3A, CYP4B1, DZIP3, ST8SIA5, NCK2, BRPF3, UGCG, GAP43, PTCHD4,
NRXN1, PLEKHM2, RNF6, MLNR, PKN1, TDRD3, PLSCR4, HAS2, ROBO2, UNC45A, TRIM74, GPR22, MFAP5, C1GALT1C1, ASB12, XCL2, NOL6, DDR1, LARS2, SPICE1, THRAP3, MCM4, SGPP2, LIX1L, TGIF2LY,
PCDHB7, TMTC3, CPNE3, PRMT1, MTDH, RAB9B, RBM11, ZNF18, ZACN, PSMA6, SRR, ZNF99, COL10A1, LRFN3, GAPVD1, TNFSF13B, AXDND1, UGT2A3, UGT2A2, OR51B6, ARHGAP5, PRKCI, SETDB2, CABYR, SAA4,
GPR82, SLC35A1, CLVS1, ATP6V1G2, SPATA21, LYPLAL1, SLC25A4, USP40, LMNTD1, OR9G4, OR2T5, FKBP6, NFIA, MACROH2A2, SMIM40, H2BC5, PLAAT4, TLCD3B, NOPCHAP1, TRMT9B, TAFA4, POU2AF2, PRRT1B, CIMIP4, PGCKA1,
VMO1, PARD3, EFHC1, GABRP, PAQR8, RRP1B, TLX3, CCDC110, OR52K2, ITGAL, NCOA4, CRYBA1, SAMD7, CYP27A1, VTI1A, SLC6A13, AGGF1, KDM4E, TAGLN3, PLCG2, TM7SF3, RAB40A, IGFBP5, CPE, PDCD2,
ACSM3, SUN2, UBAP2L, MXD1, LAMP5, ZBED6, SLC34A2, RNF146, GPRC5A, MICU2, HOXB5, OIT3, PRDM13, CDK15, DDX20, COQ2, TRIM49, OR6A2, ISCU, OR13C9, BSG, TRPV6, NXT2, ZNF716, HSD3B1,
RNF41, AADACL2, GSTM5, OR2T27, PKD1L2, ZC3H11A, GOSR1, FPR2, POLR2G, MTMR2, DGUOK, ID3, PHLDB1, KRTAP6-1, DNAL4, SMC5, LIFR, VGLL1, IGFLR1, MARCHF7, BMERB1, G6PC1, CATSPERE, DEUP1, FMNL1-AS1,
BEX4, FBXO17, DYNC1I2, FBF1, GPC3, HOXA3, FXR1, CYP4X1, DEFA6, BASP1, FGA, GRB14, DDX60, CCM2, GP1BA, ADGRF5, ARMCX1, CSTF2, CLEC2A, FAM199X, HIGD1C, CCDC83, CENPQ, HLA-DPA1, CRYGC,
GPR107, CHL1, FRRS1, ARSG, ERVK3-1, ANKRD22, GLCCI1, CSRP1, CD6, CAMK4, CFHR5, CDC6, AMHR2, CCDC91, CNOT6, GJD3, ADPRM, CNTN6, F5, DECR1, CNIH4, CWF19L2, CC2D1A, ATP5MG, CRIPTO3

Link: https://ncbi.nlm.nih.gov/gene/644168
